ST3GAL5
Homo sapiens, miEAA, NPInter mature

microRNAs (2):
hsa-miR-186-3p, hsa-miR-374a-3p
